# apolipoprotein binding

Organism: Mus musculus
Source: Gene Ontology annotations
Aspect: molecular function
Evidence codes: IBA biological aspect of ancestor; IDA direct assay; IEA electronic annotation; IPI physical interaction; ISO sequence orthology

Binding to an apolipoprotein, the protein component of a lipoprotein complex.

Genes annotated directly (13):
- Mttp (microsomal triglyceride transfer protein): enables, ISO; IEA
- Hspd1 (heat shock protein 1 (chaperonin)): enables, IEA; ISO
- Lrp1 (low density lipoprotein receptor-related protein 1): enables, IBA; ISO; IEA
- Lrp8 (low density lipoprotein receptor-related protein 8, apolipoprotein e receptor): enables, IDA PMID:10571240; IEA
- Vldlr (very low density lipoprotein receptor): enables, IBA; ISO
- Lipc (lipase C, hepatic type): enables, IBA; ISO
- Trem2 (triggering receptor expressed on myeloid cells 2): enables, IEA; ISO
- Abca1 (ATP-binding cassette, sub-family A member 1): enables, IEA; ISO
- Lpl (lipoprotein lipase): enables, IBA; IEA; ISO
- Scarb1 (scavenger receptor class B, member 1): enables, IPI with UniProtKB:P02656 PMID:9254056; IEA; ISO
- Lrp4 (low density lipoprotein receptor-related protein 4): enables, ISO; IEA
- Pcsk9 (proprotein convertase subtilisin/kexin type 9): enables, IDA PMID:22580899
- Lrp6 (low density lipoprotein receptor-related protein 6): enables, IPI with Apob (has input Apob) PMID:18948618

Genes annotated directly: enables, ISO (4):
- App (amyloid beta precursor protein)
- Canx (calnexin)
- Mapt (microtubule-associated protein tau)
- Plg (plasminogen)

Further genes annotated to more specific terms (1):
Lcat

Identifier: GO:0034185
Parent terms: is a protein binding
Child terms with annotated genes: apolipoprotein A-I binding (5)
